lymphocyte proliferation (GO:0046651)
Rattus norvegicus, miEAA, GO Annotations indirect mature

microRNAs (3):
rno-miR-199a-5p, rno-miR-27a-3p, rno-miR-181c-5p
